Organism: Mus musculus
Source: DIANA-TarBase v9

Targets supported by HITS-CLIP (6):
- Ccne2 (cyclin E2)
- H4c14 (H4 clustered histone 14)
- Soat1 (sterol O-acyltransferase 1)
- Sppl2a (signal peptide peptidase like 2A)
- Thoc1 (THO complex 1)
- Tnrc6a (trinucleotide repeat containing 6a)

microRNA: mmu-miR-7663-5p
